Relations of Homo sapiens JAKMIP1 in curated interaction databases, through Pathway Commons

JAKMIP1 interacts with ARK2N (IntAct/BioGRID) [PMID 32296183]; BLK (IntAct/BioGRID) [PMID 32296183]; CBX8 (IntAct/BioGRID) [PMID 32296183]; CHRM3 (IntAct/BioGRID) [PMID 28298427]; CHTF18 (BioGRID) [PMID 33961781]; CLASP1 (BioGRID) [PMID 35271311]; CLASP2 (BioGRID) [PMID 35271311]; CLIP4 (BioGRID) [PMID 33961781]; DCLRE1C (BioGRID) [PMID 33961781]; DCTN1 (BioGRID) [PMID 34079125]; DDX6 (IntAct/BioGRID) [PMID 32296183]; DSCR9 (IntAct) [PMID 35914814]; ENKD1 (IntAct/BioGRID) [PMID 32296183]; FXR1 (IntAct/BioGRID) [PMID 21653829]; GABBR1 (BioGRID/HPRD) [PMID 14718537]; HTT (IntAct) [PMID 17500595, 32814053]; IL16 (IntAct/BioGRID) [PMID 32296183]; JAK1 (BIND/HPRD) [PMID 15277531]; MAPRE1 (BioGRID) [PMID 35271311]; MAPT (IntAct) [PMID 35063084]; MARK2 (BioGRID) [PMID 35271311]; MCRS1 (IntAct/BioGRID) [PMID 32296183]; MRPL11 (IntAct/BioGRID) [PMID 32296183]; NFKB1 (IntAct) [PMID 20195357]; PRMT1 (BioGRID) [PMID 34728620].
JAKMIP1 interacts with PSMB1 (IntAct/BioGRID) [PMID 32296183]; RNF123 (BioGRID) [PMID 29676528]; SCNM1 (IntAct/BioGRID) [PMID 32296183]; TSGA10IP (IntAct/BioGRID) [PMID 32296183]; TUBB4B (BioGRID) [PMID 35271311]; TYK2 (BIND/HPRD) [PMID 15277531]; USP2 (IntAct/BioGRID) [PMID 32296183]; YES1 (IntAct/BioGRID) [PMID 32296183]; YWHAB (BioGRID) [PMID 35271311]; YWHAE (BioGRID) [PMID 35271311]; YWHAG (BioGRID/HPRD) [PMID 15324660, 35271311]; YWHAH (BioGRID) [PMID 35271311]; YWHAZ (BioGRID) [PMID 35271311]; ZNHIT2 (IntAct/BioGRID) [PMID 32296183].